Set: HBV genotype C core protein (gene: C)
Species: Homo sapiens
Database: Enrichr library Virus-Host PPI P-HIPSTer 2020
Set type: human proteins that interact, or are predicted to interact, with a virus or viral protein
Resource: http://phipster.org/

Genes (56):
- ABL1 (ABL proto-oncogene 1, non-receptor tyrosine kinase)
- AHCY (adenosylhomocysteinase)
- APC (APC regulator of Wnt signaling pathway)
- APP (amyloid beta precursor protein)
- ATM (ATM serine/threonine kinase)
- ATP5MC1 (ATP synthase membrane subunit c locus 1)
- ATP5MC2 (ATP synthase membrane subunit c locus 2)
- ATP5MC3 (ATP synthase membrane subunit c locus 3)
- B2M (beta-2-microglobulin)
- BAG1 (BAG cochaperone 1)
- BAG3 (BAG cochaperone 3)
- CD8A (CD8 subunit alpha)
- CDK2 (cyclin dependent kinase 2)
- CSNK2A1 (casein kinase 2 alpha 1)
- CTNNB1 (catenin beta 1)
- CUL1 (cullin 1)
- CUL3 (cullin 3)
- EP300 (EP300 lysine acetyltransferase)
- ESR1 (estrogen receptor 1)
- FN1 (fibronectin 1)
- GAS7 (growth arrest specific 7)
- GRB2 (growth factor receptor bound protein 2)
- HGS (hepatocyte growth factor-regulated tyrosine kinase substrate)
- HSPA4 (heat shock protein family A (Hsp70) member 4)
- HSPA5 (heat shock protein family A (Hsp70) member 5)
- HSPA8 (heat shock protein family A (Hsp70) member 8)
- IGSF3 (immunoglobulin superfamily member 3)
- IGSF8 (immunoglobulin superfamily member 8)
- IGSF9 (immunoglobulin superfamily member 9)
- MPZL3 (myelin protein zero like 3)
- MSN (moesin)
- NPM1 (nucleophosmin 1)
- P08107
- RAD23B (RAD23 nucleotide excision repair protein B)
- SFN (stratifin)
- SIRPA (signal regulatory protein alpha)
- SIRPB1 (signal regulatory protein beta 1)
- SRC (SRC proto-oncogene, non-receptor tyrosine kinase)
- STAT1 (signal transducer and activator of transcription 1)
- STAT3 (signal transducer and activator of transcription 3)
- STX3 (syntaxin 3)
- SUMO2 (small ubiquitin like modifier 2)
- TAP2 (transporter 2, ATP binding cassette subfamily B member)
- TRGV3 (T cell receptor gamma variable 3)
- TRIB3 (tribbles pseudokinase 3)
- TRIM28 (tripartite motif containing 28)
- UBC (ubiquitin C)
- UBD (ubiquitin like modifier D)
- VARS1 (valyl-tRNA synthetase 1)
- VCAM1 (vascular cell adhesion molecule 1)
- YWHAB (tyrosine 3-monooxygenase/tryptophan 5-monooxygenase activation protein beta)
- YWHAE (tyrosine 3-monooxygenase/tryptophan 5-monooxygenase activation protein epsilon)
- YWHAG (tyrosine 3-monooxygenase/tryptophan 5-monooxygenase activation protein gamma)
- YWHAH (tyrosine 3-monooxygenase/tryptophan 5-monooxygenase activation protein eta)
- YWHAQ (tyrosine 3-monooxygenase/tryptophan 5-monooxygenase activation protein theta)
- YWHAZ (tyrosine 3-monooxygenase/tryptophan 5-monooxygenase activation protein zeta)
